Organism: Homo sapiens
Source: DisGeNET, all sources
Class: Disease or Syndrome

Score below 0.1, mostly text-mined (9):
IL6, ALB, BRCA2, FANCA, FANCD2, GSTT1, CXCL8, WT1, HAMP

Disease: Anemia in children
UMLS: C3826743
